# Acetyl-carnitine deficiency

Organism: Homo sapiens
Source: Enrichr library Rare Diseases AutoRIF Gene Lists
Set type: genes associated with a disease
Resource: https://amp.pharm.mssm.edu/geneshot/

Genes (144):
ABR, ACAA1, ACACA, ACACB, ACADM, ACADS, ACADSB, ACADVL, ACAT1, ACE, ACSL1, ADIPOQ, ANG, ANGPTL4, APOB, APOE, BAD, BAX, BDNF, BRCA1, C2, C3, C5, C6, C9,
CA1, CA2, CASP3, CBL, CBLC, CBLIF, CBS, CCL2, CCR2, CD36, CD46, CHAT, COASY, CPT1A, CPT1B, CPT2, CRAT, CRB3, CROT, CTNS, CYP2E1, DBP, DDC, DPP4, DTNB,
EGF, EPO, FAS, FASN, FDFT1, G6PD, GAN, GIP, GK, GLO1, GLP1R, GPAM, GPT, HADH, HADHA, HADHB, HCCS, HDAC4, HDAC5, HLF, HMGCL, HMGCS2, HMOX1, HSD17B10, IL6,
IRS1, ITGAX, LDLR, LPIN1, LRPPRC, LUM, MAT1A, MCC, MECP2, MGA, MLYCD, MMACHC, MMUT, MTHFR, MTOR, MTTP, MVD, MVK, NFYA, NGF, NODAL, NQO1, NRF1, OTC, PDC,
PDHA1, PDK1, PDK2, PDK3, PDK4, PER1, PGC, PKLR, PNPLA2, PNPLA3, POMC, PPARGC1A, PPCS, PRKAG3, PRKCQ, PRKN, PTEN, REG3A, REN, RETN, RPE, SACS, SCD, SIRT1, SIRT3,
SLC22A4, SLC22A5, SLC2A4, SOCS3, SP1, SREBF1, SREBF2, STAR, STAT3, TAT, TG, TMLHE, TNF, TUB, TXNIP, UCP1, UCP2, VDAC1, VIP
